Organism: Drosophila melanogaster
Source: FlyEnrichr library GO Biological Process 2018
Set type: genes annotated to a Gene Ontology biological process

Genes (44):
spartin, Acsl, sgg, TBPH, Src64B, nanos, plum, Mob2, Nf1, SkpA, Fsn, ewg, spas, Liprin-gamma, mr, scb, Dad, Fmr1, Octbeta1R, Galphao, WASp, Strip, Fak, LanA, Itgbn,
Syp, unc-104, spict, Rae1, ena, nwk, Src42A, Abl, Rab11, Mob4, Akt, Patr-1, dbo, Cip4, raptor, Ube3a, gig, hiw, stj

Gene list: negative regulation of synaptic growth at neuromuscular junction (GO:0045886)
